Organism: Homo sapiens
Source: Harmonizome dataset ChEA Transcription Factor Binding Site Profiles
Set type: transcription factor binding site profile
Association: gene-transcription factor binding site profile associations from low-throughput or high-throughput transcription factor functional studies
Measurement: association by data aggregation

Genes (1757):
ABCA13, ABCA9, ABCB6, ABCB9, ABCC1, ABCC3, ABCC4, ABCC8, ABCG1, ABHD11, ABHD2, ABL1, ABRA, ABRACL, ACCS, ACKR1, ACKR2, ACOT9, ACOXL, ACRBP, ACSL1, ACSL6, ACSM4, ACTB, ACTN4,
ACTR3, ACVR1, ACY3, ADA2, ADAM19, ADAM30, ADAM6, ADAMTS14, ADAMTS15, ADAMTS17, ADAMTS2, ADAMTS8, ADARB2, ADAT3, ADCY1, ADCY2, ADCY3, ADCY5, ADCYAP1R1, ADD3, ADGRB1, ADGRD1, ADGRE2, ADGRG1, ADGRL1,
AFAP1, AFG1L, AGAP3, AGBL5, AGPAT4, AGPAT5, AHDC1, AIFM2, AIG1, AJAP1, AK1, AK3, AK7, AKAP10, AKAP13, AKAP4, AKIRIN2, ALDH1A1, ALDH1L1, ALG10, ALG1L2, ALOX12, ALOX5AP, ALPK3, ALS2CL,
ANAPC16, ANK1, ANKDD1A, ANKLE1, ANKMY2, ANKRD27, ANKRD33B, ANKRD40CL, ANKRD55, ANO10, ANO6, ANO7, ANP32A, ANXA2P3, ANXA2R, ANXA3, AOX2P, AP5S1, APBB1IP, APBB2, APEH, ARC, AREG, AREL1, ARHGAP15,
ARHGAP21, ARHGAP22, ARHGAP24, ARHGAP25, ARHGAP39, ARHGAP6, ARHGEF12, ARID3A, ARL15, ARMCX5, ARSA, ASAH1, ASAP1, ASAP2, ASB1, ASCL2, ASF1B, ASH2L, ASIC2, ASIC4, ASPNAT, ASRGL1, ATG10, ATG4C, ATP13A2,
ATP1B3, ATP2A3, ATP2B2, ATP2C1, ATP6V0A1, ATP6V1C1, ATP8A2, ATP8B1, ATPAF1, ATRN, ATXN3L, ATXN7L1, AVEN, AXIN1, B3GNT2, BAALC, BABAM2, BAIAP3, BAK1, BARX2, BCAS1, BCL2L13, BCOR, BCR, BDH1,
BEND6, BEND7, BET1, BHLHE40, BICD1, BICDL3P, BIN1, BIN3, BIRC2, BLCAP, BLOC1S4, BMERB1, BMPER, BMS1, BPTF, BRAF, BRD3OS, BRF1, BRK1, BSG, BTBD7, BTK, BTN1A1, BTN2A1, C10orf71,
C17orf67, C1S, C21orf58, C5AR1, C5AR2, C5orf15, C6orf132, C9orf50, CA12, CA13, CABP5, CACNG5, CALD1, CAMK1D, CAMK2A, CAPN14, CAPZA2, CARD10, CARINH, CARMIL1, CASP8AP2, CASS4, CATSPER3, CAVIN1, CBFA2T3,
CCDC12, CCDC25, CCDC88B, CCDC9B, CCKBR, CCL24, CCL25, CCL5, CCNA1, CCNB1, CCNG1, CCNJL, CCNQP1, CCNY, CCR4, CCR8, CD109, CD14, CD1D, CD2, CD226, CD276, CD300C, CD300LD-AS1, CD33,
CD34, CD40, CD40LG, CD47, CD58, CD6, CD84, CD9, CD93, CD99, CDC42EP1, CDC42EP3, CDC5L, CDH19, CDH23, CDK15, CDKL1, CDKN1B, CDRT4, CEBPB, CELSR1, CENPP, CEP162, CEP85, CERK,
CERS6, CFAP161, CFAP61, CFLAR, CGRRF1, CHADL, CHAF1B, CHCHD2, CHD6, CHD9, CHID1, CHLSN, CHM, CHRM2, CHRNB4, CHST11, CHST8, CHURC1, CIBAR1P2, CIMIP4, CIPC, CITED4, CLCN5, CLDN10, CLDN11,
CLDN12, CLDN14, CLDN19, CLDN3, CLEC16A, CLIP2, CLN8, CLPB, CLRN1-AS1, CLSTN2, CLYBL, CMIP, CMPK2, CMTM4, CMTM5, CMTM7, CMTR1, CNGA4, CNGB3, CNKSR3, CNTNAP2, COL14A1, COL18A1, COL24A1, COL4A2,
COL6A1, COL6A2, COL6A3, COL6A5, COLEC12, COQ10B, CORO2A, COTL1, COX5A, CPA4, CPA5, CPEB1, CPEB4, CPN1, CPNE5, CPOX, CR1, CREB3L1, CRIPAK, CRISP2, CROCCP2, CRYGD, CSF1, CSF1R, CSF2,
CSF2RB, CSMD1, CSMD2, CSPG4, CSRNP3, CSTPP1, CTDP1, CTDSPL, CTNNBL1, CTNND2, CTSB, CTSZ, CTTN, CTTNBP2, CUBN, CUX2, CX3CR1, CXADRP2, CXADRP3, CXCL6, CXCL8, CXCR2P1, CXCR4, CXXC1, CXXC5,
CYB561, CYLD, CYP26B1, CYP3A43, CYP4F22, CYP4F8, CYSLTR2, CYTH2, CYTH3, CYTL1, CYTOR, DAB2, DACT2, DAG1, DAGLB, DAP, DAPK1, DAPP1, DCAF5, DCC, DCSTAMP, DCTD, DCTN2, DDIT4, DDX3X,
DDX5, DELE1, DENND4A, DEPDC1B, DGKD, DGKQ, DGUOK, DHH, DHRS11, DHRS7, DHRSX, DIO3OS, DIP2C, DIPK2A, DISC1, DLG2, DLGAP1, DLGAP2, DLK1, DNAH1, DNAH11, DNAH17, DNAH6, DNAJB12, DNAJB6,
DNAJB9, DNAJC15, DNAJC27, DNAJC5B, DNAJC6, DNAJC9, DNASE1L3, DOCK1, DOCK10, DOCK2, DOCK3, DOCK4, DOK7, DPEP2, DPEP3, DPP6, DSTYK, DTNBP1, DUSP22, DUSP28, DUSP6, DUSP7, DYNC1H1, DYNC1I2, DYRK3,
EBF4, ECE1, EDDM3A, EED, EEFSEC, EEPD1, EFCAB11, EFCC1, EFHD1, EFNB2, EFR3B, EGFL6, EGLN3, EGR3, EHBP1L1, EIF1, EIF2AK1, EIF4E, EIF4EBP1, ELAVL1, ELFN1, ELL2, ELMO1, ELN, EOLA2,
EP400, EPB41, EPB41L1, EPB42, EPHA3, EPHB3, EPHB6, EPS8L3, EPSTI1, ERGIC3, ERICH6, ERLIN1, ERLIN2, ERMN, ETS1, ETS2, ETV4, ETV6, EVA1C, EXOC6B, EXOSC3, EXOSC4, EXOSC7, EXT1, EXTL3,
EZH1, EZH2, F11R, FADS2, FAM110A, FAM111B, FAM120B, FAM135B, FAM167A, FAM187B, FAM193A, FAM193B, FAM201A, FAM53A, FAN1, FANCM, FAXDC2, FBXL18, FBXL20, FBXO21, FBXO48, FCER1A, FECH, FER1L6, FERRY3,
FES, FGD4, FGD6, FGF18, FGF6, FGFR3, FKBP1A, FLI1, FLJ36777, FLJ45079, FLNA, FLOT2, FMNL2, FMNL3, FMR1NB, FNBP1L, FNDC3B, FNTB, FOCAD, FOXJ2, FOXK1, FOXL2, FOXN2, FOXN3, FOXO1,
FPR3, FRG1, FRMD4A, FRMD4B, FRMD8, FRMPD2, FSCN1, FSD2, FSTL4, FTH1, FURIN, FXN, FXYD5, FYCO1, FZD7, G6PD, GABRA3, GABRB3, GABRG3, GABRP, GAD1, GADD45G, GAK, GAL, GALNT10,
GALNT13, GALNT2, GALNT9, GANC, GAPVD1, GASK1A, GATA1, GATA4, GATAD2A, GBX2, GDPD1, GDPD5, GFI1B, GHRHR, GJA4, GJA5, GLB1, GLI4, GLT6D1, GLUL, GLYATL1, GMFB, GMFG, GMPPA, GMPR,
GNA12, GNA13, GNA15, GNAI2, GNAQ, GNG11, GNG12, GOLGA4, GP5, GPBP1, GPC1, GPC5, GPKOW, GPR12, GPR132, GPR142, GPR150, GPR19, GPR20, GPR50, GPRC5C, GPX1, GPX4, GPX7, GRAMD1B,
GRAMD4, GRAP2, GRB2, GRID1, GRIK1, GRIK4, GRIN3A, GRIP1, GRK1, GRK3, GRK4, GRK7, GRM4, GRPEL1, GSE1, GSK3B, GTF2IRD1, GTF3C5, GTSF1L, GUCY2EP, GYPC, GYPE, H1-0, H1-1, H2BC13,
H2BC8, H3-5, H3C12, H4C5, HBE1, HBQ1, HBS1L, HCFC1R1, HCN1, HDAC4, HDC, HDHD5, HECTD1, HELZ, HEPH, HERC1, HEXIM1, HHATL, HIP1, HMGXB3, HNMT, HNRNPA3P1, HOOK2, HPCAL1, HPSE,
HPSE2, HR, HS1BP3, HS6ST1, HSD11B1, HSPA2, HSPB3, HSPB8, HTT, ICAM2, ICAM5, IDNK, IER5, IFRD1, IFT172, IFT56, IFT57, IGF1R, IGF2R, IGFBP5, IGSF3, IGSF9B, IHO1, IKZF1, IL17RA,
IL1R1, IL1R2, IL1RAP, IL1RN, IL2RA, IL6ST, ILDR1, IMMT, IMPA2, INCENP, INHBC, INO80C, INPP4A, INPP5B, INSC, INSIG1, IQCE, IQCH, IQGAP2, IQSEC3, IRF2BPL, IRS2, ISCA1, ITGB5, ITIH1,
ITM2A, ITPKB, ITPR1, ITPR2, JAG2, JARID2, JCAD, JPH3, JUN, JUNB, JUND, KALRN, KAT7, KAT8, KCNA6, KCNAB1, KCNB2, KCNE4, KCNG2, KCNG4, KCNIP1, KCNJ12, KCNMA1, KCNN3, KCNQ1,
KCNQ4, KDELR2, KDM3A, KDM4A, KDM8, KIAA0232, KIAA0513, KIAA1210, KIF1A, KIF3C, KIF6, KIF9, KIRREL1, KIT, KLF10, KLF13, KLF15, KLF16, KLF7, KLF9, KLHDC1, KLHL22, KLHL3, KLHL33, KRABD3,
KRI1, KRT17, KSR1, L3MBTL1, L3MBTL2, LAMA1, LAMA2, LAMC3, LANCL2, LAPTM5, LAS1L, LAT2, LCA5, LCN12, LCTL, LDLR, LDLRAD3, LEFTY1, LEP, LFNG, LGALS12, LGR6, LHFPL3, LIAT1, LIF,
LILRB3, LINC00207, LINC00242, LINC00244, LINC00293, LINC00313, LINC00319, LINC00473, LINC00523, LINC00574, LINC00588, LINC00589, LINC01554, LINC02694, LINC02915, LIPC, LLGL1, LMO2, LMTK1, LMTK2, LNPEP, LNX1, LOC100128239, LOC100130264, LOC100132831,
LOC148696, LOC220729, LOC645752, LOC654342, LOC90784, LOX, LOXHD1, LPAR5, LPCAT1, LPIN1, LPIN2, LPXN, LRBA, LRCH1, LRIG2, LRMDA, LRPAP1, LRRC32, LRRC37A3, LRRC8D, LRRFIP2, LRRK1, LSM4, LSM7, LTBP1,
LTBP3, LY6E-DT, LYN, LYPLAL1, LYRM9, LYST, LYZL2, M1AP, MAD2L1, MAD2L1BP, MAGEA10, MAGEB16, MAGIX, MALAT1, MAML1, MAN1A1, MAN1C1, MAN2A2, MAN2B2, MAP2K3, MAP3K14, MAP3K5, MAP3K6, MAP7D2, MAPK8IP3,
MAPKAPK2, MAPKBP1, MARCHF4, MARCHF6, MARK3, MAT2A, MAVS, MAX, MBNL1, MBNL2, MCF2L2, MCTP1, MCTP2, MDN1, ME2, MECR, MED12, MED14, MED15, MEF2C, MEG3, MEIS1, MESP1, METTL9, MFGE8,
MGAT3, MGAT5B, MGLL, MICU1, MIMS2, MINPP1, MIR103A2, MIR129-1, MIR130A, MIR135A1, MIR144, MIR146A, MIR182, MIR223, MIR548C, MIR590, MIR612, MIR634, MIR646HG, MIR922, MIS18BP1, MITF, MKLN1, MKNK2, MLXIP,
MMD, MMEL1, MMP24, MMP28, MMP9, MOB1A, MOB3A, MOB3C, MPP4, MPP7, MPPE1, MRO, MRPS15, MRPS18A, MRPS26, MRPS27, MRPS31, MRTFB, MSANTD3, MSI2, MSLNL, MSRA, MTA1, MTCH1, MTHFD1L,
MTHFD2, MTHFR, MTMR3, MTSS1, MUC4, MYB, MYBL2, MYH9, MYL10, MYLK, MYO18A, MYO19, MYO1A, MYO1D, MYO3B, MYO7A, MYO9B, NALF1, NAPB, NAT1, NATD1, NAV2, NBEAL2, NBEAP1, NBPF3,
NBPF7P, NBR1, NBR2, NCEH1, NCF4, NCKAP1, NCMAP, NCOA7, NCOR2, NDEL1, NDFIP1, NDST1, NEAT1, NECTIN1, NEIL1, NEIL2, NEK8, NEU3, NEURL1B, NEUROD1, NEUROG2, NEXMIF, NFASC, NFAT5, NFATC1,
NFATC2, NFE2, NFIX, NGDN, NGEF, NGFR, NHEG1, NIBAN2, NINJ1, NKAIN2, NLK, NME6, NME7, NMNAT1, NMUR2, NPRL3, NPTX2, NR4A3, NRF1, NRGN, NRP2, NRXN2, NSD2, NSG1, NSMCE2,
NTRK3, NTSR2, NUDT5, NUDT7, NUDT9P1, NUP214, NUP58, NXF4, OBSCN, OBSL1, OCA2, OCIAD1, ODAD4, ODC1, ODF1, ODF2, OLFM1, OPA1, OPHN1, OPLAH, OPRD1, OR10J1, OR10J3, OR11G2, OR11L1,
OR1F1, OR1J1, OR2AT4, OR2C3, OR4N3P, OR4N5, OR51B4, OR7C1, OSGEP, OTOS, OTUD7A, OXER1, OXTR, P2RY1, PABPC1, PACSIN2, PACSIN3, PADI3, PADI4, PAEP, PAG1, PAGE2, PANK2, PAPPA, PAPSS1,
PARD3, PARP4, PARVB, PASK, PCBP4, PCCB, PCDH18, PCMTD1, PCSK6, PDCD10, PDE12, PDE1A, PDE2A, PDE3A, PDE4D, PDE5A, PDGFB, PDIA5, PDLIM1, PDZD8, PEAR1, PEBP1, PECAM1, PEDS1, PEDS1-UBE2V1,
PENK, PEPD, PER1, PEX14, PEX39, PEX5, PGA3, PGBD2, PHACTR3, PHB1, PHYHIP, PIEZO1, PIGP, PIK3AP1, PIK3CB, PIK3R1, PIK3R5, PIP5K1B, PIPOX, PISD, PITHD1, PITPNC1, PITX1, PIWIL3, PJA1,
PKIG, PKP4, PLA2G15, PLAAT4, PLAC8, PLCL1, PLEC, PLEK, PLEKHM2, PLEKHM3, PLEKHO2, PLIN2, PLXNA4, PMAIP1, PMS2P4, PMVK, POC1A, POLD3, POLL, POLR1A, POLR2E, POMGNT2, POT1, POTEC, POU3F4,
PPEF1, PPFIBP2, PPM1H, PPM1L, PPOX, PPP1R15A, PPP2R2C, PPP2R5C, PPP3CA, PRCD, PRDM16, PRDM5, PRDM6, PRDX4, PRDX5, PRDX6, PREX1, PRF1, PRG1, PRIMA1, PRKAB1, PRKACG, PRKAG2, PRKAR2B, PRKCB,
PRKCQ, PRKG1, PRKRIP1, PRM1, PRNT, PROM1, PROS1, PRPF6, PRR5, PRR5-ARHGAP8, PRSS1, PRSS2, PRTFDC1, PRXL2A, PSAPL1, PSD2, PSG9, PSME4, PTCH2, PTCRA, PTGDR, PTGDS, PTGS1, PTGS2, PTK2,
PTMA, PTP4A3, PTPN23, PTPRJ, PTPRM, PTPRO, PTTG1, PTTG1IP, PVALB, PVT1, PWP2, PXK, PYCR2, PYGL, QKI, QSOX2, QTMAN, R3HDM2, R3HDM4, RAB10, RAB11A, RAB11B, RAB11FIP3, RAB11FIP4, RAB19,
RAB27B, RAB31, RAB33A, RAB33B, RAB8A, RAD51B, RAD52, RADIL, RADX, RAI1, RALB, RAMP2, RAP1A, RAP2A, RAPGEF1, RAPGEF6, RAPGEFL1, RARB, RARRES1, RASA3, RASGEF1B, RASGEF1C, RASGRP3, RASSF1, RASSF10,
RASSF2, RBBP6, RBBP8, RBFA, RBM17, RBM38, RCBTB2, RCHY1, RCL1, RDM1, REG1B, REG3G, RELA, RELL1, RENBP, RERE, RESF1, RFT1, RGCC, RGS10, RGS18, RGS6, RGS9, RHAG, RHBDD1,
RHBDD2, RHOXF1, RHOXF2, RHPN1, RILP, RIN3, RIOK3, RIPPLY3, RMC1, RMI2, RMP64, RNASE1, RNASE4, RNASE6, RNF122, RNF130, RNF216, RNF220, RNF222, RNF24, RNF43, RNFT2, ROPN1L, RP1L1, RPH3AL,
RPL29, RPN2, RPP25, RPS3A, RPS6KA2, RPS9, RRP15, RS1, RTTN, RUFY4, RUMY1, RUMY2, RUNX1T1, RUNX3, RWDD3, RYR3, S1PR1, SAG, SAMD12, SAMD4B, SAV1, SAXO4, SBNO2, SCAMP1, SCAMP4,
SCAP, SCARA3, SCARNA16, SCOC, SCRIB, SCRT2, SDC4, SDHAP3, SDHB, SEC14L1, SEMA4B, SEMA4C, SEMA4D, SEMA6B, SENP7, SEPHS1, SEPTIN8, SEPTIN9, SERP2, SERPINH1, SF3B1, SFMBT1, SFXN3, SGMS1, SGMS2,
SH2B3, SH2D6, SH3BGRL, SH3BGRL2, SH3BP5, SH3GL1, SH3TC1, SHANK3, SHC2, SHE, SHISAL2A, SHLD1, SHROOM3, SIAH2, SIGLEC1, SIGLEC11, SIGLEC12, SIGLEC15, SIGLEC17P, SIGLEC6, SIGLECL1, SIKE1, SIL1, SIM1, SIN3B,
SINHCAF, SIPA1, SIRPG, SIRT2, SLC12A7, SLC13A5, SLC14A1, SLC16A5, SLC24A3, SLC25A15, SLC26A9, SLC28A1, SLC2A1, SLC2A3, SLC2A4, SLC2A9, SLC35A4, SLC35D3, SLC45A3, SLC4A4, SLC52A3, SLC5A8, SLC66A2, SLC6A12, SLC6A9,
SLC7A5P1, SLC7A5P2, SLC9A1, SLC9A9, SLCO3A1, SLFN14, SLIT3, SMAD3, SMAD6, SMAP1, SMARCA5, SMARCAD1, SMARCC2, SMCO1, SMIM12, SMIM29, SMOC2, SMOX, SMS, SNAP23, SNCA, SNED1, SNHG12, SNHG4, SNORA16A,
SNORA38B, SNORD115-21, SNORD1C, SNORD7, SNX3, SORBS1, SORCS2, SORL1, SOX11, SOX13, SOX7, SPA17, SPACA7, SPAG16, SPECC1, SPI1, SPIDR, SPINK4, SPINT1, SPMIP7, SPN, SPOCD1, SPOPL, SPR, SPRY1,
SPTAN1, SPTB, SPTBN1, SRGAP2, SRSF6, SRXN1, SSH1, SSPN, SSPOP, SSX2IP, SSX8P, ST3GAL1, ST3GAL2, ST3GAL4, ST6GAL1, ST6GALNAC3, ST6GALNAC6, ST7, ST7-OT3, ST7L, ST8SIA1, STAM, STARD3NL, STARD4, STARD8,
STIM1, STIM2, STK10, STK11, STK24, STK32B, STK32C, STK38L, STK4, STMP1, STN1, STON2, STRIP2, STRN4, STX7, STXBP2, STXBP5, SUCLG2, SUCNR1, SUCO, SUGT1P1, SUGT1P3, SUMO1P1, SWI5, SWT1,
SYK, SYN3, SYNE2, SYNM, SYNPO2L, SYT2, SYT6, TAB1, TAB3, TAC4, TACC3, TAF15, TAF4B, TAF8, TAFA5, TANC1, TAPT1, TAS2R41, TASOR2, TBC1D1, TBC1D14, TBC1D22A, TBC1D22B, TBC1D23, TBCD,
TBX10, TBX5, TBXAS1, TCEANC, TCP10L, TCP10L3, TDRP, TEAD3, TEC, TECPR2, TECR, TENT5B, TENT5C, TERT, TESC, TESMIN, TET3, TEX10, TEX101, TEX2, TEX264, TEX44, TFAMP1, TFDP2, TGFBR2,
TGFBRAP1, TGM4, TH, THAP5, THBS1, THOC2, THRB, THSD7A, THTPA, THY1, TIAM2, TIMD4, TIMP2, TIPE1, TJP2, TK2, TKT, TLCD4, TLE4, TLNRD1, TM4SF1, TM4SF18, TMCC2, TMEM123, TMEM132B,
TMEM132C, TMEM132E-DT, TMEM176A, TMEM185B, TMEM200A, TMEM233, TMEM244, TMEM255B, TMEM266, TMEM40, TMEM68, TMEM72, TMEM9, TMEM98, TMIE, TMPO, TMPRSS13, TNFRSF19, TNFRSF1B, TNFSF10, TNFSF12, TNIK, TNK2, TNNT3, TNP1,
TNS1, TNS3, TOM1L2, TOP1, TOP1MT, TP53TG3, TPCN1, TPM4, TPO, TPRA1, TPRG1, TPRKB, TPST2, TRAPPC10, TRAPPC12, TRARG1, TRERF1, TRHR, TRIM2, TRIM38, TRIM41, TRIM55, TRIM58, TRIOBP, TRIP4,
TRMT10C, TRPC2, TRPM2, TRPM3, TRPM5, TRPM7, TRPV2, TSC22D1, TSC22D3, TSNARE1, TSNAX-DISC1, TSPAN10, TSPAN14, TSPAN18, TSPAN8, TSPAN9, TSPEAR, TTC7A, TTI2, TTLL1, TTLL11, TTLL2, TTPA, TUBA4A, TUBB1,
TULP2, TUT7, TVP23C, TXN2, TXNDC8, UACA, UBA7, UBASH3B, UBE2V1, UBE3B, UBQLN3, UGT2B28, UIMC1, ULK4P1, UMODL1, UNC13C, UNC5B, UNC80, UPP2, UROC1, USP14, USP15, USP24, USP32, USP4,
USP42, USP43, USPL1, UTRN, VASH1, VAV2, VCF2, VEGFA, VIRMA, VKORC1L1, VNN1, VPS13D, VPS35L, VPS37B, VPS37C, VPS53, VPS54, VRK2, VWA5B2, VWA8, VWDE, VWF, WASF3, WBP1L, WDR44,
WDR70, WDR93, WFDC1, WFIKKN2, WFS1, WHRN, WIPF2, WIPI1, WNK1, WNK2, WNT4, WNT7B, WSB1, WWC2, XAGE1B, XIAP, XKR4, XPNPEP1, XXYLT1, YIPF6, YPEL2, YPEL4, YTHDC1, YTHDF3, YWHAE,
YWHAG, ZBTB16, ZBTB49, ZBTB9, ZC3H10, ZC3H12C, ZCCHC14, ZCCHC24, ZDHHC19, ZFAT, ZFPM2, ZFYVE21, ZFYVE28, ZGLP1, ZMAT3, ZMAT4, ZMAT5, ZMIZ1, ZNF117, ZNF175, ZNF213, ZNF267, ZNF273, ZNF32, ZNF321P,
ZNF335, ZNF33B, ZNF365, ZNF366, ZNF396, ZNF429, ZNF444, ZNF451, ZNF474, ZNF521, ZNF546, ZNF555, ZNF556, ZNF609, ZNF667, ZNF678, ZNF692, ZNF696, ZNF763, ZNF778, ZNF780B, ZNF786, ZNF787, ZNF876P, ZNF92,
ZNRF1, ZP3, ZP4, ZSCAN16, ZSWIM5, ZSWIM6, ZYX

Set: SCL-21571218-MEGAKARYOCYTES-HUMAN
Study: PMID:21571218
